Organism: Homo sapiens
Source: Enrichr library GlyGen Glycosylated Proteins 2022
Set type: proteins carrying a glycan
Resource: https://www.glygen.org/

Genes (141):
- ACE2 (angiotensin converting enzyme 2)
- ADAM17 (ADAM metallopeptidase domain 17)
- ADGRD1 (adhesion G protein-coupled receptor D1)
- ADGRE5 (adhesion G protein-coupled receptor E5)
- ADGRG6 (adhesion G protein-coupled receptor G6)
- ADGRL4 (adhesion G protein-coupled receptor L4)
- AEBP1 (AE binding protein 1)
- ALCAM (activated leukocyte cell adhesion molecule)
- ALPL (alkaline phosphatase, biomineralization associated)
- AOC3 (amine oxidase copper containing 3)
- APOD (apolipoprotein D)
- APOF (apolipoprotein F)
- APOH (apolipoprotein H)
- ART4 (ADP-ribosyltransferase 4 (inactive) (Dombrock blood group))
- ASPN (asporin)
- ATRN (attractin)
- AXL (AXL receptor tyrosine kinase)
- AZGP1 (alpha-2-glycoprotein 1, zinc-binding)
- BCHE (butyrylcholinesterase)
- BGN (biglycan)
- BTD (biotinidase)
- BTN1A1 (butyrophilin subfamily 1 member A1)
- C1QA (complement C1q A chain)
- C1R (complement C1r)
- C2 (complement C2)
- C4A (complement C4A (Chido/Rodgers blood group))
- C4B (complement C4B (Chido/Rodgers blood group))
- CACNA2D1 (calcium voltage-gated channel auxiliary subunit alpha2delta 1)
- CAT (catalase)
- CD109 (CD109 molecule)
- CD24 (CD24 molecule)
- CD36 (CD36 molecule (CD36 blood group))
- CD59 (CD59 molecule (CD59 blood group))
- CD63 (CD63 molecule)
- CD68 (CD68 molecule)
- CDH5 (cadherin 5)
- CDHR2 (cadherin related family member 2)
- CFH (complement factor H)
- CHRDL2 (chordin like 2)
- CLU (clusterin)
- CNNM4 (cyclin and CBS domain divalent metal cation transport mediator 4)
- CNTN4 (contactin 4)
- COL6A2 (collagen type VI alpha 2 chain)
- COL6A3 (collagen type VI alpha 3 chain)
- CP (ceruloplasmin)
- CPD (carboxypeptidase D)
- CSF1R (colony stimulating factor 1 receptor)
- CSN1S1 (casein alpha s1)
- CTSC (cathepsin C)
- DCN (decorin)
- DSG2 (desmoglein 2)
- ECE1 (endothelin converting enzyme 1)
- ECM1 (extracellular matrix protein 1)
- EGFR (epidermal growth factor receptor)
- ENTPD2 (ectonucleoside triphosphate diphosphohydrolase 2)
- EPCAM (epithelial cell adhesion molecule)
- EPG5 (ectopic P-granules 5 autophagy tethering factor)
- EPO (erythropoietin)
- ESAM (endothelial cell adhesion molecule)
- F10 (coagulation factor X)
- F8 (coagulation factor VIII)
- FAM20C (FAM20C golgi associated secretory pathway kinase)
- FBLN1 (fibulin 1)
- FGL2 (fibrinogen like 2)
- FMOD (fibromodulin)
- FN1 (fibronectin 1)
- GGT1 (gamma-glutamyltransferase 1)
- HOXB3 (homeobox B3)
- HP (haptoglobin)
- HPX (hemopexin)
- HYOU1 (hypoxia up-regulated 1)
- IFNAR1 (interferon alpha and beta receptor subunit 1)
- IGF2R (insulin like growth factor 2 receptor)
- IGFBP3 (insulin like growth factor binding protein 3)
- IL6ST (interleukin 6 cytokine family signal transducer)
- INSR (insulin receptor)
- ITGA5 (integrin subunit alpha 5)
- ITGA6 (integrin subunit alpha 6)
- ITIH4 (inter-alpha-trypsin inhibitor heavy chain 4)
- KLK3 (kallikrein related peptidase 3)
- KLKB1 (kallikrein B1)
- KNG1 (kininogen 1)
- LAIR1 (leukocyte associated immunoglobulin like receptor 1)
- LAMA2 (laminin subunit alpha 2)
- LAMA4 (laminin subunit alpha 4)
- LAMA5 (laminin subunit alpha 5)
- LAMB1 (laminin subunit beta 1)
- LAMC1 (laminin subunit gamma 1)
- LAMP1 (lysosome associated membrane protein 1)
- LAMP2 (lysosome associated membrane protein 2)
- LCAT (lecithin-cholesterol acyltransferase)
- LEPR (leptin receptor)
- LGALS3BP (galectin 3 binding protein)
- LMBRD1 (LMBR1 domain containing 1)
- LPL (lipoprotein lipase)
- LRG1 (leucine rich alpha-2-glycoprotein 1)
- LRP1 (LDL receptor related protein 1)
- LTF (lactotransferrin)
- LUM (lumican)
- MATN4 (matrilin 4)
- MDN1 (midasin AAA ATPase 1)
- MFGE8 (milk fat globule EGF and factor V/VIII domain containing)
- MGAM (maltase-glucoamylase)
- MRC1 (mannose receptor C-type 1)
- MRC2 (mannose receptor C-type 2)
- NAGA (alpha-N-acetylgalactosaminidase)
- OGN (osteoglycin)
- OIT3 (oncoprotein induced transcript 3)
- OLFML3 (olfactomedin like 3)
- ORM1 (orosomucoid 1)
- ORM2 (orosomucoid 2)
- PIGR (polymeric immunoglobulin receptor)
- PIP (prolactin induced protein)
- PLAT (plasminogen activator, tissue type)
- PLTP (phospholipid transfer protein)
- PLXNB2 (plexin B2)
- POSTN (periostin)
- PSAP (prosaposin)
- PTGDS (prostaglandin D2 synthase)
- PTGFRN (prostaglandin F2 receptor inhibitor)
- PTK7 (protein tyrosine kinase 7 (inactive))
- PTPRC (protein tyrosine phosphatase receptor type C)
- PTPRK (protein tyrosine phosphatase receptor type K)
- PTPRM (protein tyrosine phosphatase receptor type M)
- SERPINA1 (serpin family A member 1)
- SERPINA3 (serpin family A member 3)
- SLC3A2 (solute carrier family 3 member 2)
- SORL1 (sortilin related receptor 1)
- TCN1 (transcobalamin 1)
- THBS1 (thrombospondin 1)
- THBS2 (thrombospondin 2)
- THBS3 (thrombospondin 3)
- THPO (thrombopoietin)
- TIMP1 (TIMP metallopeptidase inhibitor 1)
- TNC (tenascin C)
- TNFRSF11B (TNF receptor superfamily member 11b)
- TUBE1 (tubulin epsilon 1)
- UMOD (uromodulin)
- VNN1 (vanin 1)
- VTN (vitronectin)
- VWF (von Willebrand factor)

Gene list: G81263BG
